# X-linked Spondyloepimetaphyseal Dysplasia with Hypomyelinating Leukodystrophy

Organism: Rattus norvegicus
Source: Rat Genome Database disease ontology annotations
Evidence codes: ISO sequence orthology

Genes annotated directly (1):
- Aifm1 (apoptosis inducing factor, mitochondria associated 1): ISO from OMIM

Identifier: DOID:9000068
Synonyms: leukoencephalopathy with metaphyseal chondrodysplasia; LKMCD; SEMDHL; Sketetal dysplasia, coarse facies, mental retardation; SPONDYLOEPIMETAPHYSEAL DYSPLASIA, BIEGANSKI TYPE; Spondyloepimetaphyseal dysplasia X-linked with mental deterioration
Parent terms: is a X-linked spondyloepimetaphyseal dysplasia; is a intellectual disability; is a Leukoencephalopathies
